# normal cellular dGTP level

Organism: Schizosaccharomyces pombe
Source: PomBase single-locus phenotype annotations

A cell phenotype observed in the vegetative growth phase of the life cycle in which the amount of dGTP measured in a cell is normal (i.e. indistinguishable from wild type).

Genes whose perturbation gives this phenotype (1):
- iec1 (Ino80 complex subunit Iec1): iec1delta (deletion, Substance quantification) PMID:19933844

Identifier: FYPO:0006205
Synonyms: normal cellular dGTP level during vegetative growth
Parent terms: is a normal level of substance in cell during vegetative growth
